GO term: DN3 thymocyte differentiation
Species: Mus musculus
Database: Gene Ontology annotations
Description: The process in which a relatively unspecialized cell acquires the specialized features of a DN3 thymocyte. A DN3 thymocyte is a CD4-,CD8- thymocyte that is also CD44+,CD25+.
Identifier: GO:1904156
Parent terms: is a T cell differentiation in thymus
Aspect: biological process
Evidence codes: IMP mutant phenotype

Genes annotated directly (1):
- Ccr6 (C-C motif chemokine receptor 6): involved in, IMP PMID:24638065
